Curated Gene Ontology annotations of one organism
Evidence codes: IDA direct assay

antimicrobial humoral immune response mediated by antimicrobial peptide (biological process, GO:0061844)
- C3RT24 (Rugosin-LK2): involved in, IDA PMID:23054029
- C3RT23 (Rugosin-LK1): involved in, IDA PMID:23054029
- C3RT17 (Gaegurin-LK1): involved in, IDA PMID:23054029
- C3RT22 (Temporin-LK1): involved in, IDA PMID:23054029
- C3RT18 (Gaegurin-LK2): involved in, IDA PMID:23054029

defense response to Gram-negative bacterium (biological process, GO:0050829)
- C3RT24: involved in, IDA in interaction with taxon 562 PMID:23054029; involved in, IDA in interaction with taxon 287 PMID:23054029
- C3RT23: involved in, IDA in interaction with taxon 562 PMID:23054029; involved in, IDA in interaction with taxon 287 PMID:23054029
- C3RT17: involved in, IDA in interaction with taxon 562 PMID:23054029; involved in, IDA in interaction with taxon 287 PMID:23054029
- C3RT22: involved in, IDA in interaction with taxon 562 PMID:23054029; involved in, IDA in interaction with taxon 287 PMID:23054029
- C3RT18: involved in, IDA in interaction with taxon 562 PMID:23054029; involved in, IDA in interaction with taxon 287 PMID:23054029

defense response to Gram-positive bacterium (biological process, GO:0050830)
- C3RT24: involved in, IDA in interaction with taxon 1280 PMID:23054029; involved in, IDA in interaction with taxon 1423 PMID:23054029
- C3RT23: involved in, IDA in interaction with taxon 1280 PMID:23054029; involved in, IDA in interaction with taxon 1423 PMID:23054029
- C3RT17: involved in, IDA in interaction with taxon 1280 PMID:23054029; involved in, IDA in interaction with taxon 1423 PMID:23054029
- C3RT22: involved in, IDA in interaction with taxon 1280 PMID:23054029; involved in, IDA in interaction with taxon 1423 PMID:23054029
- C3RT18: involved in, IDA in interaction with taxon 1280 PMID:23054029; involved in, IDA in interaction with taxon 1423 PMID:23054029

defense response to fungus (biological process, GO:0050832)
- C3RT24: involved in, IDA in interaction with taxon 5476 PMID:23054029
- C3RT23: involved in, IDA in interaction with taxon 5476 PMID:23054029
- C3RT17: involved in, IDA in interaction with taxon 5476 PMID:23054029
- C3RT22: involved in, IDA in interaction with taxon 5476 PMID:23054029
- C3RT18: involved in, IDA in interaction with taxon 5476 PMID:23054029

extracellular region (cellular component, GO:0005576)
- C3RT24: located in, IDA PMID:23054029
- C3RT23: located in, IDA PMID:23054029
- C3RT17: located in, IDA PMID:23054029
- C3RT22: located in, IDA PMID:23054029
- C3RT18: located in, IDA PMID:23054029

Organism: Limnonectes kuhlii
